Organism: Homo sapiens
Source: Enrichr library CCLE Proteomics 2020
Set type: proteins with high abundance in a cell line or tissue by mass spectrometry
Resource: https://portals.broadinstitute.org/ccle

Genes (332):
ARHGEF3, LCK, TLCD3A, RABGAP1L, TAF15, KDM6A, PNPLA8, RASIP1, MET, SIK3, CD70, ATF3, PPP1R1B, STARD9, ST7, GMDS, GJB2, BDP1, ITGA10, WBP11, SKIL, TENT5C, PTPRM, MYBPH, CACNA1A,
FIBP, CHORDC1, RC3H1, SYTL1, HKDC1, FUBP3, C2CD2L, KCP, SH3RF1, LGALS4, ZMAT3, CNOT10, UGT1A6, HNRNPH3, PLRG1, SLMAP, LCORL, WDR73, HPS5, PAK3, CTBS, PLLP, SH3TC1, NEK4, DCP2,
VILL, TMF1, PRR15L, MACO1, BCL2L15, ADGRV1, PPP1R15A, MARF1, USP7, TNKS2, SLC38A5, MID1IP1, FRA10AC1, ARRDC1, CCDC60, CSNK1G3, TNK2, INPP5A, TFDP1, TES, SULT2A1, BICDL2, CSTB, TCOF1, FOXP4,
CDKN2AIP, CNOT8, ZNF689, GRIA1, GFUS, CAPZA2, CNOT11, RNF123, DCP1B, USP31, IFRD1, PCYT1A, WDR6, TRIAP1, EDC3, POLR3G, AKR7A3, GPATCH2, CLINT1, DEF6, DPCD, LAMP1, CDH17, SLC4A2, RBMXL2,
COX11, C2CD5, PREX1, CCDC174, RIOK3, BCL11B, MIMS2, PTP4A1, S100A4, SCOC, PAXX, HSD3B1, TOP1, LPIN2, CBX4, CNOT3, MAGI1, AGMAT, ZNF33A, DOCK6, CEACAM6, ODAD2, BAP18, TENT4A, ADH1C,
ABHD14A, TMC6, SPRR1B, SFT2D3, TESC, VDAC1, KRI1, PHB1, GALNT1, LPCAT3, CANX, KLC2, THAP12, MARCKSL1, SRPRA, MIDEAS, SLC43A1, NOL7, MMP11, VIL1, PAK1, VSIG1, TMED4, GPRC5C, CTDP1,
CYP4F3, APEH, HOXC11, IGSF9, NT5C3A, PRKAB2, HYOU1, KATNAL2, LGR4, BRSK1, IBTK, PAX3, GIPC2, TYW1, NOSTRIN, PDZK1, MMS22L, SLC38A4, STAMBPL1, MLKL, KIAA0040, SPRR1A, STARD10, SLIT1, TNIK,
CALB2, AP1AR, CAPN5, CFD, PLIN4, AGR3, CEACAM1, NOS1, MAT2A, ENY2, CYP3A7, ENTPD5, COX19, ANKS4B, CLIC1, CMC1, SNAPC4, MTTP, TUSC2, PTPRJ, HGD, HMGCS2, RNF167, MYCBP, KIAA1328,
FRMD4B, RBM12, MARK2, TPP2, TFPT, RBM6, NARS2, NDE1, AGPAT2, CDC50A, EPS8L3, USP54, FNIP1, UGT1A3, LCOR, MRPL55, SDCBP2, ZC3H8, APOC1, DIAPH2, ACP3, BCL10, E2F4, MYO6, CNOT2,
NAA30, PHC2, EXOSC9, C2orf72, PLEKHA1, RNF223, EAF1, ZIC5, CYCS, ELOA, HADH, EMC9, DDAH2, SIKE1, IQGAP2, BORCS6, SOWAHC, ZNF654, CEP164, CASZ1, PYGM, ATP8B3, STEAP2, ING3, TMEM102,
CTSC, HBEGF, PSPH, LZTFL1, DNTT, FAM241A, KNOP1, PPP2R5C, PLEK2, ARID4A, JMJD1C, IGFBP1, LENG8, MIX23, DCP1A, SLC35D1, PARN, PRRC2A, LARP1B, TBKBP1, ARHGAP4, CCDC51, ASL, TEX15, BORCS5,
KIAA0753, BRI3BP, TNFRSF10D, COL6A5, NHS, PRDM16, FER1L6, CLASP2, RP9, PER2, DNAH12, LRFN4, JAG1, INO80E, CLNS1A, UGT1A1, AKAP1, OSBPL3, RAB6A, KDM4A, ACE, PDZD11, KLHL18, SLC6A14, TEPSIN,
ARHGEF37, ING1, UPK1B, XPNPEP1, PHACTR2, MCU, MGST2, LXN, SPCS1, CCDC138, NAV1, PLEKHA5, EI24, ZNF397, HTRA3, SIRT6, CDKL5, ANKRD22, PTPRH, MUC5AC, CHD3, CAPN13, ARHGAP32, MYZAP, CRACR2A,
TBC1D30, MAP3K11, POLD4, TRIM31, PRKAR2A, ERN2, NPAS2

Gene set: MKN45 STOMACH TenPx17
